Organism: Homo sapiens
Source: Rat Genome Database Pathway Ontology annotations
Further genes annotated only to more specific terms: 353
Evidence codes: TAS traceable author statement

Genes annotated directly (2):
- ABCA3 (ATP binding cassette subfamily A member 3): TAS PMID:15985750
- ABCA5 (ATP binding cassette subfamily A member 5): TAS PMID:16162093

Pathway: transport pathway
A pathway that mediates or facilitates the movement of biochemical material, organic and inorganic substances and/or drugs.
Identifier: PW:0000103
Parent terms: is a regulatory pathway
Child terms with annotated genes: transport pathway for the elimination of drugs, endogenous or exogenous compounds and metabolites (12); water transport pathway (9); protein transport pathway (43); altered transport pathway (3); sugar transport pathway (79); bile acid transport pathway (69); RNA transport pathway (37); phosphate transport pathway (5); cholesterol transport pathway (10); ion transport pathway (75); mitochondria transport pathway (33)
